BIOCARTA_GPCR_PATHWAY
Mus musculus, MSigDB 2026.2.Mm, BioCarta pathways

Signaling Pathway from G-Protein Families. G-aS-coupled receptors stimulate adenylyl cyclase (AC), which synthesizes cAMP from ATP. In contrast Gai-coupled receptors inhibit AC and so reduce cAMP formation. The bg subunits from Gai and other G proteins are able to activate the MAP kinase pathways and PLCb. GPCRs coupled to the Gaq family of G proteins stimulate PLCb, which cleaves membrane phospholipids to produce IP3, which mobilizes intracellular calcium, and DAG, which activates PKC. Second messenger pathways then activate a range of effector systems to change cell behaviour; in many cases this includes the regulation of gene transcription. Dotted line shows a more indirect pathway.

Members (28):
- Nfatc1 (nuclear factor of activated T cells, cytoplasmic, calcineurin dependent 1)
- Prkca (protein kinase C, alpha)
- Nfatc3 (nuclear factor of activated T cells, cytoplasmic, calcineurin dependent 3)
- Prkar2b (protein kinase, cAMP dependent regulatory, type II beta)
- Ppp3ca (protein phosphatase 3, catalytic subunit, alpha isoform)
- Prkcb (protein kinase C, beta)
- Calm1 (calmodulin 1)
- Mapk3 (mitogen-activated protein kinase 3)
- Map2k1 (mitogen-activated protein kinase kinase 1)
- Nfatc4 (nuclear factor of activated T cells, cytoplasmic, calcineurin dependent 4)
- Gnaq (guanine nucleotide binding protein, alpha q polypeptide)
- Prkar2a (protein kinase, cAMP dependent regulatory, type II alpha)
- Ppp3cb (protein phosphatase 3, catalytic subunit, beta isoform)
- Prkacb (protein kinase, cAMP dependent, catalytic, beta)
- Ppp3cc (protein phosphatase 3, catalytic subunit, gamma isoform)
- Fos (Fos proto-oncogene, AP-1 transcription factor subunit)
- Jun (Jun proto-oncogene, AP-1 transcription factor subunit)
- Creb1 (cAMP responsive element binding protein 1)
- Prkar1b (protein kinase, cAMP dependent regulatory, type I beta)
- Calm3 (calmodulin 3)
- Nfatc2 (nuclear factor of activated T cells, cytoplasmic, calcineurin dependent 2)
- Elk1 (ETS transcription factor ELK1)
- Plcg1 (phospholipase C, gamma 1)
- Prkar1a (protein kinase, cAMP dependent regulatory, type I, alpha)
- Hras (Hras proto-oncogene, GTPase)
- Adcy1 (adenylate cyclase 1)
- Raf1 (Raf1 proto-oncogene, serine/threonine kinase)
- Rps6ka3 (ribosomal protein S6 kinase A3)
